# Thrombocytosis

Organism: Homo sapiens
Source: DisGeNET, all sources
Class: Disease or Syndrome

Score 0.3 or more (3):
- JAK2 (Janus kinase 2)
- MPL (MPL proto-oncogene, thrombopoietin receptor)
- THPO (thrombopoietin)

Score 0.1 to 0.3 (26):
- CALR (calreticulin)
- ABL1 (ABL proto-oncogene 1, non-receptor tyrosine kinase)
- SF3B1 (splicing factor 3b subunit 1)
- BCR (BCR activator of RhoGEF and GTPase)
- RPS14 (ribosomal protein S14)
- ACAT1 (acetyl-CoA acetyltransferase 1)
- RUNX1 (RUNX family transcription factor 1)
- ELANE (elastase, neutrophil expressed)
- HBB (hemoglobin subunit beta)
- HLA-DQA1 (major histocompatibility complex, class II, DQ alpha 1)
- HLA-DQB1 (major histocompatibility complex, class II, DQ beta 1)
- HMGCL (3-hydroxy-3-methylglutaryl-CoA lyase)
- IFNGR1 (interferon gamma receptor 1)
- LMNA (lamin A/C)
- MTHFD1 (methylenetetrahydrofolate dehydrogenase, cyclohydrolase and formyltetrahydrofolate synthetase 1)
- PMM2 (phosphomannomutase 2)
- RPS19 (ribosomal protein S19)
- SKIC2 (SKI2 subunit of superkiller complex)
- SKIC3 (SKI3 subunit of superkiller complex)
- SH2B3 (SH2B adaptor protein 3)
- ZMPSTE24 (zinc metallopeptidase STE24)
- ADA2 (adenosine deaminase 2)
- TET2 (tet methylcytosine dioxygenase 2)
- TBC1D24 (TBC1 domain family member 24)
- ANTXR2 (ANTXR cell adhesion molecule 2)
- STING1 (stimulator of interferon response cGAMP interactor 1)

Score below 0.1, mostly text-mined (64):
IL6 CRP MUC16 EPO NFE2 TPO VWF MIR145 MIR146A AGER AR COX8A TYMP IFNA1 RARS1 SCO2 CD177 COPD ALK APOB AQP1 BAX BLVRB CBL CCR7
CPB2 CSF3 CSNK1A1 MECOM F2 FANCB HLA-DPA1 HP HSP90AA1 IFNA2 IFNA13 IFNG IL1B IL4 IL10 LAIR1 NF1 PAEP PDGFRB PRB1 MOK S100A8 CXCL12 STAT5A STAT5B
TFRC TRAF6 VEGFA CXCR4 TUBA1B SLU7 ADAMTS13 DAAM1 KANK1 NAAA CD274 TRNT1 P2RY12 MIR490

UMLS: C0836924
